Organism: Homo sapiens
Source: Harmonizome dataset GWASdb SNP-Phenotype Associations
Set type: phenotype
Association: gene-phenotype associations by manual GWAS curation
Measurement: genetic association by data aggregation from genome-wide association and other genetic association studies

Genes (181):
PNPLA3, LOC157273, SAMM50, PARVB, NCAN, COL13A1, TP63, FDFT1, CRACR2A, EHBP1L1, TLCD4-RWDD3, SLC38A8, FARP1, LOC643339, LCP1, SLC9A9, ST8SIA1, YIPF1, MSRA, DCLK1, MACROD2, CACNA2D1, SEL1L3, SLC46A3, ARL15,
RBMS3, KCNJ4, SHROOM3, GALNTL6, SLC14A2, CAND1, ZSCAN16, SCN5A, SYN3, PRKN, SASH1, ATXN10, MIER2, SLC44A4, USP13, JARID2, LAMC1, PRG2, CCDC28A, RCSD1, SHISA6, RHOBTB1, LOC729950, HCG18, EHMT2,
TMEM132D, FFAR4, ASZ1, DLGAP1, ANKRD40CL, KAZN, SDK1, RYR2, CRYL1, PLCB1, ZNF212, SYVN1, SLC45A1, CGNL1, POLR2B, CCR6, SCAPER, LOC100132891, PDE4D, ZNF282, LINC00511, MTHFD1L, SEMA5A, CELF2, DSCAM,
C4orf50, NTM, TRIOBP, GPM6A, USP48, PDGFC, CNGB1, EGFR, ROBO1, ELOVL6, ARHGAP42, COL19A1, TCTN2, DRC1, UST, WHR1, RAB31, KLRC1, NUSAP1, ESR1, CHST11, IGF1R, PRKCB, NCLN, PALLD,
CER1, LRP1B, DIAPH3, FLRT3, DZANK1, MCF2L, RBFOX3, ADAMTSL4, BANF2, PIEZO2, PFKFB3, ROR2, SLC7A8, SH2D3C, TTPAL, SKIC2, SBF2, NELL1, EFNA1, FAN1, CD48, EPHA5, RPS6KA2, ARID5B, TJP2,
LAMC2, MAP3K7, MYO5C, C7orf33, TIAM1, FLJ45831, TMEM132B, ANKS1B, GALNT14, BCAT1, GALNT13, LOC100506207, LINC00536, MKLN1, ELAVL2, CFTR, KCNQ1, ACER2, ANK2, MIR31HG, COL4A1, PIK3R5, LRRC2, FRMD6, PRKDC,
ZSCAN23, ENPEP, THTPA, HOPX, KCNJ6, INPP4B, NALCN, FUT8, TPRG1, SEMA5B, TLCD4, NRG1, MYOM3, COL4A3, NCAM1, EYS, IQGAP1, TMEM163, SLC15A2, CDH4, TECRL, TASOR, ADH7, PLD5, GCKR,
CC2D2A, ATXN7L1, ZHX2, PTPRG, RPS6KA1, RYR3

Set: lipid accumulation in hepatocytes
Link: http://jjwanglab.org/gwasdb/gwasdb2/gwasdb2/go_trait/HP:0006561
